Gene set: R9AL(WBbt:0003971)
Species: Caenorhabditis elegans
Database: WormEnrichr library Anatomic Associations WormBase 2018
Set type: genes associated with an anatomical structure

Genes (28):
arl-13, arl-6, bbs-1, bbs-2, bbs-5, bbs-8, cat-2, ceh-13, che-13, che-2, dmd-3, eat-20, ida-1, ins-2, ldb-1, lov-1, mab-20, mab-21, mab-23, mab-3, mec-6, nphp-1, osm-12, osm-5, pkd-2,
sop-3, ten-1, unc-130
